Set: STK38
Organism: Homo sapiens
Source: Harmonizome dataset PhosphoSitePlus Substrates of Kinases
Set type: kinase
Association: substrate-kinase associations from low-throughput or high-throughput phosphoproteomics data
Measurement: association by data aggregation
serine/threonine kinase 38. This gene encodes a member of the AGC serine/threonine kinase family of proteins. The kinase activity of this protein is regulated by autophosphorylation and phosphorylation by other upstream kinases. This protein has been shown to function in the cell cycle and apoptosis. This protein has also been found to regulate the protein stability and transcriptional activity of the MYC oncogene. Alternative splicing results in multiple transcript variants. [provided by RefSeq, Feb 2015] (NCBI Entrez Gene Database, 11329)
Link: http://www.ncbi.nlm.nih.gov/gene/11329

Genes (8):
- AAK1 (AP2 associated kinase 1)
- PI4KB (phosphatidylinositol 4-kinase beta)
- RAB11FIP5 (RAB11 family interacting protein 5)
- PANX2 (pannexin 2)
- KIF23 (kinesin family member 23)
- RAB3IP (RAB3A interacting protein)
- STK38 (serine/threonine kinase 38)
- YAP1 (Yes1 associated transcriptional regulator)
